Organism: Homo sapiens
Source: DisGeNET, all sources
Class: Finding

Score 0.1 to 0.3 (18):
- GLRA1 (glycine receptor alpha 1)
- GM2A (ganglioside GM2 activator)
- HEXA (hexosaminidase subunit alpha)
- LAMA2 (laminin subunit alpha 2)
- MECP2 (methyl-CpG binding protein 2)
- MID1 (midline 1)
- PURA (purine rich element binding protein A)
- ATXN8OS (ATXN8 opposite strand lncRNA)
- MATR3 (matrin 3)
- GPHN (gephyrin)
- SPECC1L (sperm antigen with calponin homology and coiled-coil domains 1 like)
- ADNP (activity dependent neuroprotector homeobox)
- LRP12 (LDL receptor related protein 12)
- MAGEL2 (MAGE family member L2)
- ALG1 (ALG1 chitobiosyldiphosphodolichol beta-mannosyltransferase)
- IRF2BPL (interferon regulatory factor 2 binding protein like)
- SYCE1 (synaptonemal complex central element protein 1)
- ATXN8 (ataxin 8)

Disease: Actual Aspiration
UMLS: C2712334
